ZNF358 (zinc finger protein 358)
Homo sapiens, ChEA3 tissue library, heart

Content: genes co-expressed with the factor in samples of this tissue

Co-expressed genes (300):
MAF1, USF2, FASTK, SPSB3, ATP5F1D, SSNA1, VPS28, AIP, ATG4D, AURKAIP1, FBXL15, ZNF865, VEGFB, MCRIP1, ZNF768, MRPL41, ZNF524, MRPL38, RNF208, FBXW5, GTPBP6, MRPL12, SGTA, DGCR6L, PRADC1,
FAM3A, HSF1, MAP1LC3A, NDUFA11, CIAO2B, COMTD1, PWWP2B, REX1BD, TMEM205, SIGIRR, DCXR, MZT2B, TMEM109, FBXW4, MBD3, FLOT1, NDUFB11, DPP7, PTGES2, MIGA2, CTDSP1, TLE5, MRPS24, RPP25L, HIGD2A,
NDUFB7, ANTKMT, VPS4A, NDUFS8, CCND3, ZFTRAF1, THAP4, CLTB, TLE2, SHARPIN, C16orf86, SLC66A2, EEFSEC, FAM89B, SELENOO, INTS11, PHF1, FBRSL1, DYNC2I2, NDUFA13, SOX18, A4GALT, MPND, SLX9, LAMTOR1,
INAFM1, CASKIN2, TFEB, AGPAT2, RAB11B, GYPC, PSMB10, CCDC107, DMAC2, EXOC3L1, TOM1, ENTPD6, BCL7B, UCK1, RPS19BP1, CCDC106, PIN1, MCRIP2, POLR2J, FXYD1, METTL26, CHCHD10, HSPB1, SLC2A4RG, ACTR1B,
TAFAZZIN, CDK2AP2, CIAO3, SDR39U1, BORCS6, HEXD, ZER1, MCRS1, CLPP, ERCC1, EGFL7, MARCHF2, TUSC2, UBL4A, MARCHF9, URM1, TSSC4, KANK3, MRPL28, ZNF787, MRPL34, HACL2, HDAC11, LRP3, NDUFB8,
ABHD17A, NR1H2, FIZ1, LSM10, RGL2, DOK7, ECI1, PREB, SLC25A11, SELENOW, MRPS18A, C8orf82, NRTN, CDC34, RABEP2, SIVA1, COX4I1, ABHD14A, GSDMD, NME3, AL513523.1, AL513523.2, ST3GAL3, ATP5MC2, MRPL23,
LIMS2, NDUFAF3, HSPBP1, BTBD6, CRIP2, RHOD, CUEDC2, ARRDC1, PMPCA, STX10, MZT2A, GADD45GIP1, BSG, BCAT2, PPP2R3B, PTPRCAP, CDIPT, TP53I13, RILP, SCAND1, ISOC2, CPTP, ECSIT, SLC39A3, EEF1A2,
SNRNP25, PPP1R12C, POLR2I, CUEDC1, THRA, TNFSF12, IFRD2, ANKRD9, SLC35A4, WDR83OS, GIT1, PHETA1, SLC25A28, SERP2, POMGNT2, NAXE, ESRRA, IDH3G, MRPS26, ATP5MC1, ECHS1, CCDC85B, CYC1, TESK1, R3HCC1,
PAM16, PTPA, C19orf53, SH2B1, BAD, MYPOP, RTL8C, HINT2, DOHH, MAP2K2, FAM131C, MRPL43, PTP4A3, SRF, GLI4, CLEC3B, DUS1L, MRPL24, SF3B5, THEM6, EIF3K, CENPB, EMC6, ACADS, TMEM203,
PCBP4, PAXX, DUSP26, POLD2, PRR14, TRIR, PLPP7, LRRC20, NUDT16L1, ADORA2A, RSAD1, TMEM204, NDUFB2, ZNF219, RASGRP2, NDUFA8, ACOT8, NOSIP, CHLSN, PNMT, ST6GALNAC4, HRAS, SH2D3C, YJU2B, AVPR2,
NENF, EGLN2, LYL1, ROGDI, B3GALT4, RANGRF, DMPK, NHERF2, CST3, ACAP3, INTS15, NDUFB10, COX14, BANF1, COX6A2, ST3GAL4, HSD17B10, MED25, ALKBH7, ZNF853, ECH1, PNPLA2, UBL7, PSMC3, NUDT8,
ZNF511, LIN7B, RAMP2, GPSM1, REXO1, FAM234A, MACROD1, NECAB3, HSPB2, NELFB, LTBP4, CRAT, MSRB2, C6orf136, TIMM17B, ABHD8, SMG5, DTNBP1, ZNF784, FPGS, MRPS12, ENDOG, BCS1L, DNAJC4, GAMT
